# FLUDARABINE

Organism: Homo sapiens
Source: Probes & Drugs

Targets (10):
- ADA (adenosine deaminase): inhibitor
- ADORA1 (adenosine A1 receptor): biochemical pActivity 8.23
- ADORA2A (adenosine A2a receptor): biochemical pActivity 7.55
- ADORA3 (adenosine A3 receptor): cellular pActivity 4.98
- DCK (deoxycytidine kinase): agonist
- HIF1A (hypoxia inducible factor 1 subunit alpha): biochemical pActivity 5.2
- LMNA (lamin A/C): biochemical pActivity 4.45
- POLA1 (DNA polymerase alpha 1, catalytic subunit): inhibitor
- RRM1 (ribonucleotide reductase catalytic subunit M1): inhibitor; biochemical pActivity 6.0
- RRM2 (ribonucleotide reductase regulatory subunit M2): inhibitor; biochemical pActivity 6.0
